Organism: Mus musculus
Source: MSigDB 2026.2.Mm, GO biological process

Members (11):
Rc3h2 Rc3h1 Il21 Foxp1 Gpr183 Icos Il6 Tbk1 Pik3r1 Icosl Ascl2

Gene list: GOBP_EXHAUSTED_T_CELL_DIFFERENTIATION
exhausted T cell differentiation
Exact source: GO:0160083
